Organism: Homo sapiens
Source: ChEA3 tissue library, lung
Content: genes co-expressed with the factor in samples of this tissue

Co-expressed genes (300):
ZNF19, CEP43, ZNF891, ZBTB8B, ZNF382, PAAF1, ZNF665, CRX, C9orf85, ABCB5, ZNF568, TAF8, A1BG, RNFT2, XKR5, RP11-111M22.2, GPALPP1, ZNF793, SLC36A2, TYW5, ZNF557, CFAP97D1, EFCAB11, ZNF850, ZNF766,
SLC25A45, ZNF483, TCF23, MDS2, SFXN5, NKAP, KCNV1, SPC25, ZNF527, ZNF844, SNX29P2, MYH7B, NPFFR1, INTS6, NANOG, TCEANC2, FBXO48, DRC8, ZNF200, ZFP14, PTCD2, MMS22L, PIGL, ZNF383, MEIOC,
FRRS1L, ZNF99, COX18, SCLY, TRIM73, SPMIP5, ZNF154, H2BC6, XKR4, CFAP92, EIF4E, PSPN, NMNAT1, CTC-281F24.3, THAP6, ABRAXAS1, KIR3DX1, SCAND2P, ATP6V0A2, RPLP0P2, TPTE2P2, MPLKIP, CRPPA, ZNF506, CICP27,
ANKS4B, RP11-455G16.1, LRRC57, SLC52A1, CATSPERG, ZBTB25, ARSG, RP11-286N22.8, LGI1, HYKK, CHRNB4, ZNF284, C4orf36, SPACA6, METTL21A, DISP2, MTO1, SUZ12P1, SLC35E3, ZDHHC15, NIBAN3, SLC13A5, HINFP, ZNF321P, RP5-1000K24.2,
ING1, FAM153B, ALG14, RP11-646I6.3, DHODH, ATCAY, PGBD4, ACSL6, PIAS2, RBM28, XPNPEP3, MGAT4C, PKD1L2, TMEM266, GARNL3, ZNF585A, LYRM7, AP5S1, NUGGC, TRIM72, DMAC2L, CACNG8, FER1L5, ARL10, RPS6KA5,
ZNF713, DMC1, AC007040.11, GSTO2, CA5A, CHST6, SLC1A6, HELB, AC156455.2, KIF6, ZNF788P, VPS53, MDM4, CYB561A3, UBXN2A, MCF2L2, NUDT6, SLC29A4, ZNF426, FBXO24, KCNMB3, RP11-74M13.4, ZNF556, CHAF1B, NUBPL,
GEMIN6, MLANA, ZKSCAN3, RP11-381O7.3, CHST12, RAD51D, C3orf70, C2orf92, ZNF225, ZNF778, HEMK1, RPS21P8, CCDC90B, EXOSC6, SLC30A4, ZNF7, CA6, TSLIG1, GABPB2, ALG11, ZNF320, FAM221A, RP11-307A17.2, KCNMB1, RRN3P3,
CDC20B, CRYBB2P1, SLC38A6, CCDC127, SLITRK5, ACSF3, INO80C, GYG2P1, ACKR2, YAF2, PPP5D1P, ZNF765, C2orf81, SHISA9, LINC00680, RP11-515E23.1, PRKN, UTS2B, TBC1D32, ANKLE1, LYRM4, SLC1A2, ZNF562, CNGB1, CYP1A2,
THUMPD1, TRMT9B, PIGP, LINC02210, EFCAB3, KIN, XKR9, CCDC122, YWHAQP5, HRG, TMEM192, FBXL20, POLR1HASP, ZNF674, ARHGAP11B, FOXL2NB, UBE2D4, RP11-583F2.1, TMEM78, GOLGA8R, SCN3B, GPR83, AP1M1, CLN8, DNAJC24,
MTPAP, ATXN3, CYP17A1, FAM161A, ORC6, ZNF283, UNC13C, STRC, ZNF268, STXBP4, SRGAP1, GPR137C, TCEANC, ADCY2, MTRFR, RP11-308D16.2, ZNF8, SLC16A10, ZNF419, DUSP19, LCLAT1, FRG1HP, SFXN2, ZNF273, NOS1,
GPLD1, PCDH11Y, SLC26A8, PDE12, GTPBP10, CFAP68, C15orf40, ZFP82, GTF2H5, MOCS3, FCRL2, SLC24A4, ASPA, ZNF529, CEP89, FEM1A, CDKL1, SLC15A1, ZNF519, ZNF670-ZNF695, EP400P1, PDZD7, FAM135B, SLC60A2, ZNF169,
RRN3P1, OPRM1, ZNF396, MYT1L, HNRNPA1P54, TIAM2, AP3B2, RP11-10O17.1, DUSP29, RDH16, AC016712.1, ZNF429, ZNF835, AKNAD1, MRLN, ZNF675, SLC7A14, WDR12, CCNB3P1, CCDC30, FAM86B3P, RP11-58E21.1, ZNF493, DPY19L2P2, C12orf60

Transcription factor: ZNF566 (zinc finger protein 566)
